# hsa-miR-494

Organism: Homo sapiens
Source: Harmonizome dataset TargetScan Predicted Nonconserved microRNA Targets
Set type: microRNA
Association: target gene-microRNA associations predicted using nonconserved miRNA seed sequences
Measurement: association by computational motif search

microRNA 494. microRNAs (miRNAs) are short (20-24 nt) non-coding RNAs that are involved in post-transcriptional regulation of gene expression in multicellular organisms by affecting both the stability and translation of mRNAs. miRNAs are transcribed by RNA polymerase II as part of capped and polyadenylated primary transcripts (pri-miRNAs) that can be either protein-coding or non-coding. The primary transcript is cleaved by the Drosha ribonuclease III enzyme to produce an approximately 70-nt stem-loop precursor miRNA (pre-miRNA), which is further cleaved by the cytoplasmic Dicer ribonuclease to generate the mature miRNA and antisense miRNA star (miRNA*) products. The mature miRNA is incorporated into a RNA-induced silencing complex (RISC), which recognizes target mRNAs through imperfect base pairing with the miRNA and most commonly results in translational inhibition or destabilization of the target mRNA. The RefSeq represents the predicted microRNA stem-loop. [provided by RefSeq, Sep 2009] (NCBI Entrez Gene Database, 574452)

Genes (641):
BCORL1, SLC10A7, FAM135A, FBXO48, GALR1, JADE3, INSC, CAPS2, HEPACAM2, H2AB3, DCP1B, PDCL3, EXOC8, ZNF568, H2AB1, PROS1, FGF12, TLR6, TBL1Y, TLR8, USO1, CALR3, NAP1L2, TFPI, ABCC12,
NAV3, PCDH15, PDP2, KLRC4, AMOTL1, JAKMIP2, DNAJC5B, SERPINE1, SLC5A8, SMN1, SMN2, VPS13A, HMGCS1, ERCC4, SRP54, DPYD, DYNC1I1, ARHGAP11A, SENP3, LRFN5, TSHB, TCEA1, GPLD1, SERPINB9, UBE2L6,
ADARB1, SP100, PCDH19, MTUS1, TMEM154, PDIK1L, HS3ST3A1, NEK2, SLAIN2, DCLK1, ZC3H6, RUBCNL, DENND1B, PDE4B, PCDHB10, TEX101, MEAF6, TMEM87A, PDE11A, GAGE1, AFDN, KBTBD6, CSGALNACT2, PIGA, VEGFD,
TXNDC8, STMP1, RGPD3, CTR9, SAE1, SWT1, BIRC5, ANKRD22, COPB1, TMC1, SOCS6, HDAC9, TTI1, SLC25A40, RMP64, MED21, UGT2B17, SLC6A15, NPHS2, TSLP, RBM4B, AKAP17A, PPWD1, RFC3, FAM114A1,
FBXW11, PCOLCE, AGO4, CREM, KIF4A, GPRC5B, PTPRQ, BOLL, CTBS, FAM169A, TRANK1, KBTBD12, AKAP8, TNRC18, PKDCC, CH25H, TDP1, NTM, PSG2, MAGEE1, SEC62, SPATA16, CFAP65, RNASEH2B, FAM111A,
OR7A5, MNDA, LRRC19, TEX15, SLC38A9, CLEC4C, EVI2B, GANC, PTPN12, ASAP2, BCHE, GABRA1, SERPINB3, RBMXL3, RFX7, ZNF233, TNFSF10, PCLO, GINS4, KDM4C, TXNL1, WIPF3, UPF2, CMPK2, ABCC5,
ZNF570, ZMAT2, RPP30, PNPLA7, MATCAP2, NEUROD4, ANXA2R, HADH, NADK2, METTL15, DZIP3, EIF2AK2, ABCG5, NOX3, TIMCC, GOLIM4, AFG1L, CEP120, DCN, SERPINB4, ZSCAN23, ZNF451, RASA3, DNAJC25-GNG10, PDCD6,
CYP2C9, EPHB1, INSYN2A, CCDC83, BTBD10, FHDC1, ZNF394, ZBBX, SLC25A16, TRPT1, MAP2K1, TCEAL2, GNG10, WWC3, FGF14, GLT6D1, DNAJC6, CPLX3, LRAT, CD46, ARHGAP5, B3GALT1, LURAP1L, ALK, DSCC1,
LIPH, MRPL32, ATXN3, SH3BP2, PRDM4, GRAMD1C, TNPO3, TCP10L, HEATR5B, FAM50B, COBL, SHOC2, APPL1, MIA2, ZNF461, ARMC1, RHOXF2B, POF1B, C1GALT1, GPR87, USP14, SNTN, UFD1, C9orf78, SLC35A5,
ARFGAP3, TBC1D3F, TBC1D3C, MAGEB4, TGIF1, GTF3C6, WDR33, STOML3, BCL2L15, RHOXF2, SIRPB1, KATNBL1, UBE2J1, GTF3C4, PPP1CB, AKAP7, BMP2K, ZMYND12, WDR90, CRPPA, RFWD3, COA4, FKRP, TMPRSS3, MFSD6,
H2AZ2, NR2C1, PLEKHB2, ANKHD1, EML4, NAAA, TRAT1, SPCS1, BMAL1, DDI1, LYSMD3, TSPAN18, PPP2R3A, PDCL, TMEM164, TET1, TP53TG3B, PTGER3, B3GLCT, HEATR3, SUSD1, HLA-DRB3, HLA-DRB1, RNF138, EEIG2,
SYNDIG1L, PLSCR4, TP53TG3, PDLIM4, TSHR, SNAI2, CFHR5, WDR35, CCT5, PRR14, BCOR, LAPTM4A, MMUT, TARS3, SYTL4, PEX12, C17orf100, LRRIQ3, IL16, TBC1D3B, TMED2, ZNF678, ZFP62, COMMD2, MRPL43,
FZD6, PHC1, MISO1, HACE1, SHLD2, UNC80, NUP62CL, POLR3F, CLEC4D, GIN1, TRDMT1, SCAF11, TMED7-TICAM2, ABCA10, TLE1, SPSB4, RNLS, PRRG4, HLA-DRB4, UBD, EML6, UBQLNL, NALF1, TCIM, FCN1,
B3GALT2, TICAM2, ARFGEF3, APOBEC4, ST6GAL1, PRR20A, KRTAP9-4, BNC1, ODAPH, HAUS6, BCL10, SUN1, GCC2, KLHL13, GPR84, KRTAP9-3, USP15, PRR20C, RNF146, KRTAP9-8, PRR20E, SKIL, ISCA1, DDHD1, SLC17A5,
PGM3, PRR20B, PRR20D, S1PR3, ELMOD1, KRTAP9-2, GORAB, FAM3C, PTGS2, IL26, CNIH1, ADAM21, STON1, ZBTB6, ETV3, EIF5A2, ZMPSTE24, BKGD, FHIP1A, TNFRSF8, AOPEP, ZNF25, FRG2, GALP, MCM6,
CD274, OFD1, SLC25A47, PKIA, DPT, ATP8A1, PPIP5K2, SLC39A6, COL4A5, CEP162, C1orf52, LMOD3, TBC1D3, LATS2, RGPD5, NET1, LARP1B, ZNF750, A1CF, CDKN1B, LGR4, B3GNT5, IFT80, MICAL1, PAK1,
CRIPT, SOX30, EXOSC8, RGPD6, TMEM187, MAP4, PLS1, RGPD8, MS4A12, RDH10, TBC1D3H, OTUD1, BBOX1, VASH2, PAN3, TDRD10, APIP, CCDC62, DUOX2, PRSS27, RTCB, PRRG1, CAND2, ZPLD1, WRN,
TRIM55, RAB12, NFKBIZ, ZNF425, G3BP1, PHEX, ZNF709, POU3F2, CHSY3, POLQ, RAPGEF5, TYW3, PLEKHG1, ERLIN2, POLDIP3, TRIM6-TRIM34, TRIM34, RGPD4, CP, KIAA0930, EEIG1, GUF1, MYO7A, RO60, KLHL7,
CCDC144A, SLC1A2, FSIP1, SOCS4, ZNF639, MYC, FOXI2, CYB5A, ACTRT3, GOLGA6L1, MINAR1, F5, SELL, IL23R, EVA1C, GRPEL2, DBN1, SEC24B, KMO, RPS6KA6, SGMS2, CDIP1, KIF2C, GPC2, IDNK,
NAALAD2, GDAP2, ZNF566, RGS7, WDR1, KRTAP4-6, ABCA1, C5orf24, MS4A6A, CEMIP, TMEM200B, SDE2, CD80, SMAD1, CNN3, CSMD3, RET, HFE, GPRC6A, P4HA2, KYAT3, R3HCC1L, DFFB, TSPAN13, UNC45B,
C1GALT1C1, FBXO9, MMAA, SLC39A3, SOCS5, TMEM161B, BTN2A2, RB1CC1, C9orf57, MXD1, ZNF641, FLVCR1, MTMR9, RNF103, SLCO5A1, GAB1, ARHGAP42, VCF2, PPDPFL, AQP9, MAP4K2, MAGEB16, CFAP418, RABGAP1L, SRSF2,
FMN1, GOLGA6L6, MTF2, UTY, BCLAF1, MRPL45, SYT9, RRS1, TMEM98, ATP5MG, CTXN2, TTC14, STEAP4, ZNF81, EIF1AY, CBX3, SEC22C, KBTBD3, IL1A, KDM1B, YPEL5, ANAPC16, ZNF816-ZNF321P, SBSPON, CCDC59,
ZNF543, OSGEPL1, TBC1D14, CTSO, NLGN4Y, KLHL2, HLA-DQA2, TRNAU1AP, LOC643802, FMO5, NOX4, FTH1, BRIP1, DPF3, ZNF236, SLFN11, HMGA2, UEVLD, GK, ASF1A, TPR, SVEP1, ZMAT1, RBBP7, PLAAT5,
NT5C2, ZNF160, ZDHHC15, RAD51, INTS2, SMURF2, MSL3, TRIM15, PARG, HOXA10, CCN4, ANXA11, NME9, DERL1, CACNA2D4, SLAMF6, ENPEP, PRLR, SH3RF3, TRIM42, TSPYL4, CAMTA1, GBP1, GABRA5, GFPT1,
KCNJ12, RAP2C, ELOVL3, CLDN10, PNMA5, SLC6A2, RALYL, PEX13, SNX9, ZEB2, ACTR8, PIKFYVE, ARL6IP5, REEP1, CS, EDN1, PPL, CEP44, KCNJ18, YTHDF2, LTAP1, ZNF512B, POU3F1, SKAP2, WDFY1,
PPHLN1, GRIP1, CHRNA3, KLK13, ZNF264, IFITM2, BCO1, CNOT4, ERAP2, ARG2, ZBTB20, KRTAP4-3, RNFT1, WDR20, PSEN1, ARHGEF38

Link: http://www.targetscan.org/cgi-bin/targetscan/vert_70/targetscan.cgi?mirg=hsa-miR-494
